# neurexin clustering involved in presynaptic membrane assembly (GO:0097115)

Organism: Mus musculus
Source: miEAA, GO Annotations indirect mature

microRNAs (3):
- mmu-miR-340-5p
- mmu-miR-466l-3p
- mmu-miR-30e-5p
